DGIdb Drug Targets 2026
Organism: Homo sapiens
Source: Harmonizome
Sets of proteins targeted by drugs by data aggregation

RAMP2, RAMP3, RAMP1, CALCR (PRAMLINTIDE ACETATE)
IL2 (LORUKAFUSP ALFA)
MAPT, EHMT2 (PROPYLENE GLYCOL MONOSTEARATE)
GRM5 (COMPOUND 47 [PMID: 21295468])
CDC7 (BMS-863233)
GNRHR (DESLORELIN)
RXFP3, RXFP4 (RELAXIN-3 (B CHAIN))
TAS2R16 (PHENYL-Β-D-GLUCOPYRANOSIDE)
TNFRSF13B, TNFRSF17 (AUTOLOGOUS BCMA/TACI-TARGETED CAR T CELLS AUTO2)
MC5R, MC1R, MC3R, MC4R (SHU9119)
FGF2 (TSP-1 MIMETIC ABT-510)
NAT2, G6PD (SULFAMETHAZINE)
KCNN4 (CHARYBDOTOXIN-GLU32 ANALOG)
JAK1, TYK2, JAK3, JAK2 (JAK3 INHIBITOR 32)
IL2 (GARLIC EXTRACT)
GPRC6A (CITRULLINE)
HRH1 ((+)-CIS-H2-PAT)
HDAC2, HDAC3, HDAC1, HDAC5, HDAC8, HDAC6 (CHR-3996)
CCR1, CCR2 ([125I]CCL2 (HUMAN))
GABRA5 (ONO-8590580)
USP1, HPGD, HSD17B10, MAPT, VDR (2-BENZOYL-5-METHOXYBENZOQUINONE)
P2RX4 (PSB-12062)
CD36 (PEPTIDE 5A)
JAK1, TYK2, JAK3, JAK2 (SJ988497)
DCAF1 (COMPOUND 13 [PMID: 37465299])
PPARG (MK-0533)
UTS2R (TOLYACETYL-C[DCYS-APA-DTRP-ORN-VAL-CYS]-HIS-AMIDE)
F9 (NONACOG BETA PEGOL)
TACR3 (GSK 172981)
F8 (OMFILOCTOCOG ALFA)
